MP_REDUCED_SENSORIMOTOR_GATING
Mus musculus, MSigDB 2026.2.Mm, Mammalian Phenotype Ontology

attenuation of the process by which inhibitory neural pathways filter multiple stimuli and allow attention to be focused on one stimulus; usually measured by pre-pulse inhibition (PPI)

Exact source: MP:0002635

Members (14):
- Setd1a (SET domain containing 1A)
- Sp4 (trans-acting transcription factor 4)
- Nrg3 (neuregulin 3)
- Atp13a5 (ATPase type 13A5)
- Fzd3 (frizzled class receptor 3)
- Dvl1 (dishevelled segment polarity protein 1)
- Tmem198b (transmembrane protein 198b)
- Pomk (protein-O-mannose kinase)
- Glt8d1 (glycosyltransferase 8 domain containing 1)
- Ccdc88a (coiled coil domain containing 88A)
- Tmem108 (transmembrane protein 108)
- Slc6a1 (solute carrier family 6 (neurotransmitter transporter, GABA), member 1)
- Tyrobp (TYRO protein tyrosine kinase binding protein)
- Arhgef9 (CDC42 guanine nucleotide exchange factor 9)
